hsa-miR-409-5p
Homo sapiens, Harmonizome dataset TargetScan Predicted Conserved microRNA Targets

Link: http://www.targetscan.org/cgi-bin/targetscan/vert_70/targetscan.cgi?mirg=hsa-miR-409-5p
Set type: microRNA
Association: target gene-microRNA associations predicted using conserved miRNA seed sequences
Measurement: association by computational motif search

Genes (141):
- CAMTA1 (calmodulin binding transcription activator 1)
- LRP8 (LDL receptor related protein 8)
- GNG12 (G protein subunit gamma 12)
- SAMD4B (sterile alpha motif domain containing 4B)
- CCT5 (chaperonin containing TCP1 subunit 5)
- CPSF6 (cleavage and polyadenylation specific factor 6)
- NADK2 (NAD kinase 2, mitochondrial)
- USP7 (ubiquitin specific peptidase 7)
- ZNF652 (zinc finger protein 652)
- BIVM (basic, immunoglobulin-like variable motif containing)
- ANKRD13C (ankyrin repeat domain 13C)
- ARID4B (AT-rich interaction domain 4B)
- SLC33A1 (solute carrier family 33 member 1)
- PGAP1 (post-GPI attachment to proteins inositol deacylase 1)
- RASL12 (RAS like family 12)
- KPNA1 (karyopherin subunit alpha 1)
- CDV3 (CDV3 homolog)
- QSER1 (glutamine and serine rich 1)
- PRKAA2 (protein kinase AMP-activated catalytic subunit alpha 2)
- STAG2 (STAG2 cohesin complex component)
- MKRN1 (makorin ring finger protein 1)
- CCDC6 (coiled-coil domain containing 6)
- UBE2L3 (ubiquitin conjugating enzyme E2 L3)
- KDM5A (lysine demethylase 5A)
- DNAJC6 (DnaJ heat shock protein family (Hsp40) member C6)
- APLP2 (amyloid beta precursor like protein 2)
- ZBTB34 (zinc finger and BTB domain containing 34)
- PEG10 (paternally expressed 10)
- PPARA (peroxisome proliferator activated receptor alpha)
- ACVR2B (activin A receptor type 2B)
- DPY19L3 (dpy-19 like C-mannosyltransferase 3)
- C6orf132 (chromosome 6 open reading frame 132)
- KIF1B (kinesin family member 1B)
- LSM14B (LSM family member 14B)
- USP9X (ubiquitin specific peptidase 9 X-linked)
- MRTFB (myocardin related transcription factor B)
- KLF12 (KLF transcription factor 12)
- LINC03122 (long independently transcribed non-coding RNA 3122)
- ELL2 (elongation factor for RNA polymerase II 2)
- TSHZ3 (teashirt zinc finger homeobox 3)
- FGF5 (fibroblast growth factor 5)
- KLC2 (kinesin light chain 2)
- KPNA3 (karyopherin subunit alpha 3)
- ZNF526 (zinc finger protein 526)
- CTBP1 (C-terminal binding protein 1)
- KCNA1 (potassium voltage-gated channel subfamily A member 1)
- NBEA (neurobeachin)
- TLX1 (T cell leukemia homeobox 1)
- SIK3 (SIK family kinase 3)
- PCLO (piccolo presynaptic cytomatrix protein)
- PTK7 (protein tyrosine kinase 7 (inactive))
- USP47 (ubiquitin specific peptidase 47)
- ACVR2A (activin A receptor type 2A)
- RAB5C (RAB5C, member RAS oncogene family)
- MICOS10 (mitochondrial contact site and cristae organizing system subunit 10)
- HMBS (hydroxymethylbilane synthase)
- LTBR (lymphotoxin beta receptor)
- NIBAN1 (niban apoptosis regulator 1)
- ZBTB46 (zinc finger and BTB domain containing 46)
- FGF9 (fibroblast growth factor 9)
- APPBP2 (amyloid beta precursor protein binding protein 2)
- RSU1 (Ras suppressor protein 1)
- CCND3 (cyclin D3)
- RGS5 (regulator of G protein signaling 5)
- GLUD1 (glutamate dehydrogenase 1)
- PDAP1 (PDGFA associated protein 1)
- ZNF512B (zinc finger protein 512B)
- NXPE3 (neurexophilin and PC-esterase domain family member 3)
- DPYSL2 (dihydropyrimidinase like 2)
- SGMS2 (sphingomyelin synthase 2)
- AKAP1 (A-kinase anchoring protein 1)
- ZMIZ1 (zinc finger MIZ-type containing 1)
- TRIM9 (tripartite motif containing 9)
- TRPS1 (transcriptional repressor GATA binding 1)
- CCDC85C (coiled-coil domain containing 85C)
- LMAN1 (lectin, mannose binding 1)
- TTC28 (tetratricopeptide repeat domain 28)
- AGO1 (argonaute RISC component 1)
- ZNF384 (zinc finger protein 384)
- DDX18 (DEAD-box helicase 18)
- BAZ2B (bromodomain adjacent to zinc finger domain 2B)
- TMEM178B (transmembrane protein 178B)
- CELSR3 (cadherin EGF LAG seven-pass G-type receptor 3)
- ITGB4 (integrin subunit beta 4)
- AIF1L (allograft inflammatory factor 1 like)
- DNM3 (dynamin 3)
- TSC22D2 (TSC22 domain family member 2)
- CYGB (cytoglobin)
- PDE4D (phosphodiesterase 4D)
- HIC1 (HIC ZBTB transcriptional repressor 1)
- CREBZF (CREB/ATF bZIP transcription factor)
- ITPRIPL2 (ITPRIP like 2)
- ADCY6 (adenylate cyclase 6)
- ICA1L (islet cell autoantigen 1 like)
- ADAMTS6 (ADAM metallopeptidase with thrombospondin type 1 motif 6)
- UCK2 (uridine-cytidine kinase 2)
- SAMD4A (sterile alpha motif domain containing 4A)
- ABAT (4-aminobutyrate aminotransferase)
- AP2B1 (adaptor related protein complex 2 subunit beta 1)
- KLB (klotho beta)
- CASKIN2 (CASK interacting protein 2)
- STRBP (spermatid perinuclear RNA binding protein)
- ZEB2 (zinc finger E-box binding homeobox 2)
- SIRAL2 (SIR2 antiphage like 2)
- ZDHHC9 (zDHHC palmitoyltransferase 9)
- TANC2 (tetratricopeptide repeat, ankyrin repeat and coiled-coil containing 2)
- SOX9 (SRY-box transcription factor 9)
- ZNF608 (zinc finger protein 608)
- NAPB (NSF attachment protein beta)
- LRP3 (LDL receptor related protein 3)
- FIGNL2 (fidgetin like 2)
- TMEM201 (transmembrane protein 201)
- DLST (dihydrolipoamide S-succinyltransferase)
- OLFM3 (olfactomedin 3)
- RGS6 (regulator of G protein signaling 6)
- RFX7 (regulatory factor X7)
- NAV1 (neuron navigator 1)
- SNX27 (sorting nexin 27)
- LRTM2 (leucine rich repeat transmembrane protein 2)
- MON2 (MON2 regulator of endosome-to-Golgi trafficking)
- LUZP1 (leucine zipper protein 1)
- ZNF148 (zinc finger protein 148)
- PPP2R3A (protein phosphatase 2 regulatory subunit B''alpha)
- TLK1 (tousled like kinase 1)
- IGF1R (insulin like growth factor 1 receptor)
- DCAF5 (DDB1 and CUL4 associated factor 5)
- ANK3 (ankyrin 3)
- USP46 (ubiquitin specific peptidase 46)
- SPRY4 (sprouty RTK signaling antagonist 4)
- SLC23A2 (solute carrier family 23 member 2)
- LRRTM3 (leucine rich repeat transmembrane neuronal 3)
- ARHGAP26 (Rho GTPase activating protein 26)
- ARFIP2 (ARF interacting protein 2)
- DYRK1A (dual specificity tyrosine phosphorylation regulated kinase 1A)
- KCMF1 (potassium channel modulatory factor 1)
- ANKRD52 (ankyrin repeat domain 52)
- HAPLN4 (hyaluronan and proteoglycan link protein 4)
- MAP3K2 (mitogen-activated protein kinase kinase kinase 2)
- MTDH (metadherin)
- NUFIP2 (nuclear FMR1 interacting protein 2)
- RBMS1 (RNA binding motif single stranded interacting protein 1)
